GOBP_REGULATION_OF_LYMPHOCYTE_MIGRATION
Homo sapiens, MSigDB 2026.2.Hs, GO biological process

regulation of lymphocyte migration

Exact source: GO:2000401

Members (65):
ABL1, ABL2, ADAM10, ADAM17, ADAM8, ADTRP, AIF1, AIRE, AKT1, APOD, APP, ASCL2, CCL2, CCL20, CCL21, CCL3, CCL4, CCL5, CCL7, CCR2, CCR6, CD200, CD200R1, CD69, CXCL10,
CXCL12, CXCL13, DOCK8, DSG4, FADD, GCSAM, GCSAML, GPR15LG, IL27RA, ITGA4, ITGB3, JAM2, KLRC4-KLRK1, KLRK1, LGALS9, LRCH1, MADCAM1, MIA3, MSN, NEDD9, OXSR1, P4HB, PADI2, PTK2B, PYCARD,
RHOA, RIPK3, RIPOR2, S100A7, SLC8B1, SPN, SPNS2, STK10, STK39, TMEM102, TNFRSF14, WASL, WNK1, WNT5A, XCL1
